# MP_ABNORMAL_ERYTHROPOIETIN_LEVEL

Organism: Mus musculus
Source: MSigDB 2026.2.Mm, Mammalian Phenotype Ontology

anomalous fluid or tissue concentration of a sialic acid-containing glycoprotein hormone that enhances erythropoiesis and participates in wound healing; it is formed in the kidney and liver and can be detected in plasma and urine

Members (10):
- Edn2 (endothelin 2)
- Pbx4 (pre B cell leukemia homeobox 4)
- Bpgm (2,3-bisphosphoglycerate mutase)
- Kcne2 (potassium voltage-gated channel, Isk-related subfamily, gene 2)
- Atp4a (ATPase, H+/K+ exchanging, gastric, alpha polypeptide)
- Lrfn2 (leucine rich repeat and fibronectin type III domain containing 2)
- Epas1 (endothelial PAS domain protein 1)
- Ank1 (ankyrin 1, erythroid)
- Gt(ROSA)26Sor (gene trap ROSA 26, Philippe Soriano)
- Prkab1 (protein kinase, AMP-activated, beta 1 non-catalytic subunit)

Exact source: MP:0011283
